Organism: Caenorhabditis elegans
Source: Alliance of Genome Resources disease annotations
Evidence codes: IEA electronic annotation

Associated genes (1):
- hadb-1 (putative 3-ketoacyl-CoA thiolase): implicated via orthology, IEA based on Mtpβ (Dme)

Further genes annotated to more specific terms (2):
- ech-1.1
- ech-1.2

Disease: mitochondrial trifunctional protein deficiency
A lipid metabolism disorder characterized by abnormal fatty acid oxidation resulting a wide range of clinical manifestations from several neonatal symptoms including cardiomyopathy, hypoglycemia, metabolic acidosis, skeletal myopathy and neuropathy, liver disease and death to a more mild phenotype including peripheral polyneuropathy, episodic rhabdomyolysis and pigmentary retinopathy.
Identifier: DOID:0111277
Synonyms: MTPD; TFPD; TFP deficiency; trifunctional protein deficiency
Parent terms: is a autosomal recessive disease; is a lipid metabolism disorder
Child terms with annotated genes: mitochondrial trifunctional protein deficiency 2 (1); mitochondrial trifunctional protein deficiency 1 (2)
